Disease: immunodeficiency 114
Species: Homo sapiens
Database: Alliance of Genome Resources disease annotations
Description: A primary immunodeficiency disease that is characterized by the onset of oral ulcers and recurrent skin and respiratory infections in early infancy and that has material basis in homozygous mutation in the SLC19A1 gene on chromosome 21q22.
Identifier: DOID:0061080
Synonyms: folate-responsive immunodeficiency 114; IMD114
Parent terms: is a autosomal recessive disease; is a primary immunodeficiency disease
Evidence codes: IAGP association of genotype and phenotype

Associated genes (1):
- SLC19A1 (solute carrier family 19 member 1): implicated, IAGP
